# ONVANSERTIB

Organism: Homo sapiens
Source: DGIdb

Targets (4):
- FLT3 (fms related receptor tyrosine kinase 3): inhibitor; GuideToPharmacology
- PLK1 (polo like kinase 1): inhibitor; ChEMBL, GuideToPharmacology, TALC, TTD
- PLK2 (polo like kinase 2): inhibitor; GuideToPharmacology
- PLK3 (polo like kinase 3): inhibitor; GuideToPharmacology
